# GRK3

Organism: Homo sapiens
Source: Harmonizome dataset Kinase Library Serine Threonine Kinome Atlas
Set type: kinase
Association: substrate-kinase associations from high-thorughput phosphoproteomics data
Measurement: protein phosphorylation by PSPA

adrenergic, beta, receptor kinase 2. The beta-adrenergic receptor kinase specifically phosphorylates the agonist-occupied form of the beta-adrenergic and related G protein-coupled receptors. Overall, the beta adrenergic receptor kinase 2 has 85% amino acid similarity with beta adrenergic receptor kinase 1, with the protein kinase catalytic domain having 95% similarity. These data suggest the existence of a family of receptor kinases which may serve broadly to regulate receptor function. [provided by RefSeq, Jul 2008] (NCBI Entrez Gene Database, 157)

Genes (100):
- EIF4G2 (eukaryotic translation initiation factor 4 gamma 2)
- TRIP4 (thyroid hormone receptor interactor 4)
- NPM3 (nucleophosmin/nucleoplasmin 3)
- VTN (vitronectin)
- RPL22L1 (ribosomal protein L22 like 1)
- RCOR1 (REST corepressor 1)
- EIF2B5 (eukaryotic translation initiation factor 2B subunit epsilon)
- MYBL2 (MYB proto-oncogene like 2)
- CLNS1A (chloride nucleotide-sensitive channel 1A)
- NUCLEOLIN (nucleolin multifunctional protein)
- RBBP5 (RB binding protein 5, histone lysine methyltransferase complex subunit)
- RBPJ (recombination signal binding protein for immunoglobulin kappa J region)
- FTO (FTO alpha-ketoglutarate dependent dioxygenase)
- PPP1R1B (protein phosphatase 1 regulatory inhibitor subunit 1B)
- TACC1 (transforming acidic coiled-coil containing protein 1)
- STK3 (serine/threonine kinase 3)
- STK4 (serine/threonine kinase 4)
- SENP6 (SUMO specific peptidase 6)
- EIF5 (eukaryotic translation initiation factor 5)
- FRA10AC1 (FRA10A associated CGG repeat 1)
- TUBB3 (tubulin beta 3 class III)
- HP1BP3 (heterochromatin protein 1 binding protein 3)
- YLPM1 (YLP motif containing 1)
- TAOK3 (TAO kinase 3)
- MIER1 (MIER1 transcriptional regulator)
- NKX2-2 (NK2 homeobox 2)
- PGRMC2 (progesterone receptor membrane component 2)
- TRIP12 (thyroid hormone receptor interactor 12)
- BRMS1 (BRMS1 transcriptional repressor and anoikis regulator)
- STIMATE (STIM activating enhancer)
- POP5 (POP5 ribonuclease P/MRP subunit)
- STRN4 (striatin 4)
- F5 (coagulation factor V)
- NEBL (nebulette)
- BZW1 (basic leucine zipper and W2 domains 1)
- BZW2 (basic leucine zipper and W2 domains 2)
- PHLDB2 (pleckstrin homology like domain family B member 2)
- SLC9A5 (solute carrier family 9 member A5)
- ARID4A (AT-rich interaction domain 4A)
- MLPH (melanophilin)
- DIS3L2 (DIS3 like 3'-5' exoribonuclease 2)
- NPHP1 (nephrocystin 1)
- CDC37L1 (cell division cycle 37 like 1, HSP90 cochaperone)
- CLGN (calmegin)
- SMARCA2 (SWI/SNF related BAF chromatin remodeling complex subunit ATPase 2)
- ARHGAP9 (Rho GTPase activating protein 9)
- POLR2M (RNA polymerase II subunit M)
- ANKHD1 (ankyrin repeat and KH domain containing 1)
- CCDC97 (coiled-coil domain containing 97)
- FAM13A (family with sequence similarity 13 member A)
- KDM1A (lysine demethylase 1A)
- SLC6A15 (solute carrier family 6 member 15)
- KIAA1328 (KIAA1328)
- GCOM1 (GCOM1, MYZAP-POLR2M combined locus)
- MYBBP1A (MYB binding protein 1a)
- HDAC1 (histone deacetylase 1)
- HDAC2 (histone deacetylase 2)
- SRCAP (Snf2 related CREBBP activator protein)
- PRDM4 (PR/SET domain 4)
- XPC (XPC complex subunit, DNA damage recognition and repair factor)
- ERICH4 (glutamate rich 4)
- WWC2 (WW and C2 domain containing 2)
- TYSND1 (trypsin like peroxisomal matrix peptidase 1)
- STIMATE-MUSTN1 (STIMATE-MUSTN1 readthrough)
- ZBTB7A (zinc finger and BTB domain containing 7A)
- PCNP (PEST proteolytic signal containing nuclear protein)
- PDCL (phosducin like)
- SCRIB (scribble planar cell polarity protein)
- TSR1 (TSR1 ribosome maturation factor)
- SLC4A2 (solute carrier family 4 member 2)
- UVSSA (UV stimulated scaffold protein A)
- RSF1 (remodeling and spacing factor 1)
- ZEB1 (zinc finger E-box binding homeobox 1)
- PCM1 (pericentriolar material 1)
- RFX3 (regulatory factor X3)
- NEK3 (NIMA related kinase 3)
- HIRIP3 (HIRA interacting protein 3)
- CREB1 (cAMP responsive element binding protein 1)
- VCP (valosin containing protein)
- EIF1AD (eukaryotic translation initiation factor 1A domain containing)
- SBF1 (SET binding factor 1)
- U2SURP (U2 snRNP associated SURP domain containing)
- LARP1 (La ribonucleoprotein 1, translational regulator)
- NES (nestin)
- MTRES1 (mitochondrial transcription rescue factor 1)
- TJP1 (tight junction protein 1)
- TPR (translocated promoter region, nuclear basket protein)
- MDN1 (midasin AAA ATPase 1)
- CLASP2 (cytoplasmic linker associated protein 2)
- FAM174B (family with sequence similarity 174 member B)
- SNN (stannin)
- PRPF3 (pre-mRNA processing factor 3)
- GPAM (glycerol-3-phosphate acyltransferase, mitochondrial)
- TMX4 (thioredoxin related transmembrane protein 4)
- LAT2 (linker for activation of T cells family member 2)
- UBR4 (ubiquitin protein ligase E3 component n-recognin 4)
- EIF3B (eukaryotic translation initiation factor 3 subunit B)
- SETD1B (SET domain containing 1B, histone lysine methyltransferase)
- EEF1B2 (eukaryotic translation elongation factor 1 beta 2)
- CTDP1 (CTD phosphatase 1)
